TBPL2
Homo sapiens, miEAA, miRTarBase mature

microRNAs (13):
- hsa-miR-211-5p
- hsa-miR-7158-3p
- hsa-miR-6800-3p
- hsa-miR-4287
- hsa-miR-6867-3p
- hsa-miR-1324
- hsa-miR-4469
- hsa-miR-4685-3p
- hsa-miR-7113-3p
- hsa-miR-4680-5p
- hsa-miR-204-5p
- hsa-miR-6832-3p
- hsa-miR-203b-3p
